MSS11 (Mss11p)
Saccharomyces cerevisiae, TFLink, small- and large-scale evidence

Targets (542):
SEC28, CDD1, TIR1, HMS1, YMR1, MUP1, MET2, RHO5, CBF1, ECM33, RPL24B, LPX1, YBT1, UBC4, RPL32, ATG29, PRE5, TPM2, FMP27, HUR1, ATP19, VAM7, VMA7, CUP1-2, SRB4,
HXT1, SLH1, UBC9, EFM5, PDR11, PRE9, MLP1, NNF1, ARO7, RPL31A, GLO4, TAF14, FHN1, OCA2, OCA1, MXR1, RPL30, RPN8, HXT7, AVO1, VMA8, NCR1, MDJ1, PRM10, RPS19A,
PUP2, RPS21B, CPR8, TIF11, FAS2, SPA2, OTU1, SIL1, NPR1, ORC6, RPN11, CBC2, MED11, ICT1, CDC39, RPL15B, HCH1, WRS1, PPG1, RPL42A, BSD2, JIP4, SEC17, INO2, AXL2,
SGF29, OPI10, DPH5, RPS17A, AUS1, YPS5, FLC3, BRR1, AAR2, ARN1, ADH7, HSH155, HTA2, TIP20, REP1, NDE1, MMS1, RPS25B, TMT1, SPS18, RIB5, COS5, SUI3, DBP8, RGM1,
HXT4, BUL1, NCE103, GLK1, RPC37, CTF19, RIB4, SFH5, HSC82, NAT5, SKI6, YVC1, TAT1, RTA1, GCN1, TMA7, FMP45, HXT2, SEC72, SUR1, LSM2, BAP2, RPS17B, RPL11B, HTA1,
TOS4, SUI1, FCY1, AIF1, PIR3, SHM2, LYS20, ATP14, EMC5, MMS21, POL2, RAD59, OPT1, ARL1, ECM18, FKS3, DSF1, PEX25, SPC110, ATP7, ERG1, MDM36, DCP1, PHO4, RPL7A,
MIF2, KHA1, VBA4, GCV2, CBF5, CAR1, ELO3, SIP5, NOG2, CHA4, NSL1, CWP1, RPL28, ASG7, MRD1, BEM2, SPN1, CLC1, KRE5, ATG8, LEU2, ECM29, MET18, PRE6, PDR17,
PAC11, TUS1, DIB1, RDS1, RPS19B, PPM2, INA17, CMR1, PCL7, RTT102, CDC28, MUM3, BAR1, DUG1, RPS6A, RPS25A, RPL12B, LSB1, SKS1, CYS3, ZIM17, PYK2, SPC29, THG1, STI1,
FLO9, KIN2, RPS23A, YKT6, APE1, TRM3, VAC7, DSE2, LSM1, PCL2, YJU2, SFT1, TOM5, AQY2, BPH1, PFF1, COS10, HMO1, CAF20, HEM12, OPY1, ZRT1, SEN1, YDJ1, ATG15,
RPL31B, RSA4, MET32, RPL22A, WSC4, YRA2, RPS27A, SEC16, PRP18, COX12, BET5, DBF20, GOS1, ILV5, EMC4, RPS9B, TFB2, LEU1, GAL2, HHF1, RPN10, RPS20, SAM4, CAP1, UBC6,
NTE1, RPL36B, RPR2, GSC2, RPL25, RCF2, YSR3, TOM1, HAP4, DCS2, NCS6, FKS1, SMB1, TEL2, FCF1, RPS9A, RNH203, BUD4, COQ11, MAS2, FRT2, CPS1, HXT15, PIR5, PRM7,
GRX8, RFC5, SNX3, ELO1, SWR1, NUT2, FLO5, REX4, RPE1, PHO8, RIM21, FLO1, TIR3, RPL9B, PUN1, RPL23A, WTM1, YPT35, RPB10, MUP3, RDI1, BAG7, WHI5, FRM2, RFA2,
GRX3, RMI1, SCP1, NUP170, RPL38, NFT1, SSU72, RPS26B, RIM8, AGE2, HIS3, YAP6, MCH5, PET122, UGA4, OLE1, ABF2, ISR1, RPL24A, SPT5, BTN2, CUP1-1, BOR1, AAD3, TOR1,
RPS31, GAL7, UTP22, EFB1, STS1, URA4, FOL1, MSS11, NSE5, RTT106, YPS6, CHA1, FRE8, ZEO1, HCR1, RTG1, IDI1, RRP7, SAM3, RSC4, IMD4, RPL15A, SIS1, BUD5, MDY2,
LAC1, CPA1, TIM11, CHL1, ATP20, PTH1, ARC15, RSC58, TRA1, AAP1, HXT6, RPL13A, NOC2, UGA3, MNT4, NOP7, DAL5, HSP82, SDS3, RPL10, SLS1, ATP4, SFM1, CKB2, SRV2,
TMA17, RCK2, SIP3, RPL16B, SWI1, HEM13, RPL19B, CIN5, ENT4, HIM1, ATO2, CCH1, SPC105, CPR6, REV7, KOG1, VTH1, TFC3, RPS21A, RPS1A, RPN13, PTR2, TIR2, ELF1, ISF1,
FOL2, NUP49, URB2, SPE3, RPS6B, MEC1, APC1, OXR1, ESC1, ISU2, RPL34A, APE2, RFC4, APA1, SLD7, RPS1B, REE1, ECM34, RPA190, BBC1, POP8, RPL34B, ATP10, ADD66, NUP85,
VPH2, MBF1, LYS12, DPB3, LTP1, MMP1, HXT16, TIP1, RPT5, RIM9, CTF13, COS7, BUD28, CDC33, NUG1, RRP46, RPL13B, RPL21B, MLC1, SPO19, MYO1, RPL22B, ENP1, PEP4, RPL29,
EEB1, PTK1, GPI19, VIP1, CYC7, RUB1, BER1, BUD19, YEH1, CAB4, SPC3, URM1, SPS19, RPL36A, SNC2, DNF2, ATP8, HAC1, ERG12, FLO10, NKP2, GIS2, FZF1, MSS18, TAF9,
YPK2, FAS1, POP3, NUM1, CCS1, RVS161, ARP10, FAB1, GPN3, FCY21, OAC1, RPL19A, CUZ1, FLO11, PHO5, SCM3, IRA2, VAM3, PEX11, FUI1, NET1, HKR1, KDX1, MET31, GIM5,
ARG4, BAT1, PHO89, FES1, DUG3, NSR1, PDR5, RPS30A, GEA2, BRR6, AAH1, SMX2, NCA3, BSC5, MNN4, VTH2, TEF4, UGA1, FMP32, YOR1, RPS7B, URA7, GTO3, HXT3, ARD1,
TIR4, RPL6A, PAN5, RPL12A, SYO1, HOR7, CTH1, MPS3, ZPR1, HHT1, GAL10, RPL27A, DAN1, CHZ1, OAR1, RPS4A, YPK9
